Gene set: hsa-miR-345-5p
Species: Homo sapiens
Database: Harmonizome dataset MiRTarBase microRNA Targets
Link: http://mirtarbase.mbc.nctu.edu.tw/php/detail.php?mirtid=MIRT000592
Set type: microRNA
Association: target gene-microRNA associations from low-throughput or high-throughput microRNA targeting studies
Measurement: association by data aggregation

Genes (14):
ABCC1 CDKN1A CNP COPE DDX42 EIF1AX MSH3 NTRK3 PAXX SSR2 WDR46 YEATS2 ZNF106 ZNF667
